# AUGCUGA

Organism: Homo sapiens
Source: miEAA, miRBase Seed family mature

microRNAs (1):
hsa-miR-4728-3p
